Gene set: coarctation of aorta
Species: Homo sapiens
Database: Harmonizome dataset HPO Gene-Disease Associations
Description: Coarctation of the aorta is a narrowing or constriction of a segment of the aorta. (Human Phenotype Ontology, HP_0001680)
Link: http://compbio.charite.de/hpoweb/showterm?id=HP:0001680
Set type: phenotype
Association: gene-phenotype associations by mapping disease genes to disease phenotypes
Measurement: association by data aggregation

Genes (24):
ABCD4 ADK CEP57 DHCR7 GLI3 HRAS JAG1 KDM6A KMT2D KRAS MKS1 MYH7 NR2F2 PTPN11 RBM8A RNU4ATAC RPS19 SMAD4 SMAD6 SRCAP STRA6 TALDO1 TBX20 UBE3B
